Therapeutic Target Database, clinical trial target

Drugs by highest clinical status
Phase 3: Rebamipide (antagonist)
Investigative: group E 1682-2106 (antagonist); BVT173187 (antagonist); CGEN-855 (agonist); AG-11/03 (agonist); methionine benzimidazole 6 (antagonist); AG-09/1 (agonist); diamide 7 (antagonist); 3570-0208 (antagonist); AG-14 (agonist); PMID22607879CR-(-)-5f (agonist); fMet-Leu-Phe (agonist); pyrazolone, 1 (agonist)

Function: High affinity receptor for N-formyl-methionyl peptides (fMLP), which are powerful neutrophil chemotactic factors (PubMed:2161213, PubMed:2176894, PubMed:10514456, PubMed:15153520). Binding of fMLP to the receptor stimulates intracellular calcium mobilization and superoxide anion release (PubMed:2161213, PubMed:1712023, PubMed:15153520). This response is mediated via a G-protein that activates a phosphatidylinositol- calcium second messenger system(PubMed:1712023, PubMed:10514456).
Class: GPCR rhodopsin
Synonyms: N-formylpeptide chemoattractant receptor; FPR1; FPR
Gene: FPR1
Target: N-formyl peptide receptor (FPR1)
